Organism: Arabidopsis thaliana
Source: Gene Ontology annotations
Aspect: biological process
Evidence codes: IEP expression pattern; IMP mutant phenotype

Genes annotated directly (5):
- AT1G75710 (C2H2-like zinc finger protein): acts upstream of or within, IMP PMID:34615886
- BES1 (Brassinosteroid signaling positive regulator (BZR1) family protein): involved in, IMP PMID:24981610
- MS1 (RING/FYVE/PHD zinc finger superfamily protein): involved in, IEP PMID:20231470
- MYB56 (myb domain protein 56): acts upstream of or within, IEP PMID:24981610
- ORS1 (ORGAN SIZE-like protein): involved in, IEP PMID:21457262

Further genes annotated to more specific terms (81):
- AIF1 (AtBS1(activation-tagged BRI1 suppressor 1)-interacting factor 1)
- AT1G10110 (F-box family protein)
- AT1G24420 (HXXXD-type acyl-transferase family protein)
- AT1G67160 (F-box/kelch-repeat protein, putative (DUF295))
- AT2G17160 (Interleukin-1 receptor-associated kinase 4 protein)
- AT2G17170 (Protein kinase superfamily protein)
- AT2G42080 (Chaperone DnaJ-domain superfamily protein)
- AT3G03730 (F-box/kelch-repeat protein, putative (DUF295))
- AT3G13898 (EPIDERMAL PATTERNING FACTOR-like protein)
- AT3G26040 (HXXXD-type acyl-transferase family protein)
- AT3G30280 (HXXXD-type acyl-transferase family protein)
- AT4G11845 (Interleukin-1 receptor-associated kinase 4 protein)
- AT4G12810 (F-box family protein)
- AT4G12820 (F-box/kelch-repeat protein, putative (DUF295))
- AT4G15390 (HXXXD-type acyl-transferase family protein)
- AT4G30410 (sequence-specific DNA binding transcription factor)
- AT5G10310 (EPIDERMAL PATTERNING FACTOR-like protein)
- AT5G23970 (HXXXD-type acyl-transferase family protein)
- AT5G47950 (HXXXD-type acyl-transferase family protein)
- AT5G47980 (HXXXD-type acyl-transferase family protein)
- BAK1 (BRI1-associated receptor kinase)
- BEH1 (BES1/BZR1 homolog 1)
- BEH2 (BES1/BZR1 homolog 2)
- BEH3 (BES1/BZR1 homolog 3)
- BEH4 (BES1/BZR1 homolog 4)
- BIA1 (HXXXD-type acyl-transferase family protein)
- BIL4 (Bax inhibitor-1 family protein)
- BIM1 (basic helix-loop-helix (bHLH) DNA-binding superfamily protein)
- BIN2 (Protein kinase superfamily protein)
- BNQ2 (BANQUO 2)
- BNQ3 (BANQUO 3)
- BPG2 (P-loop containing nucleoside triphosphate hydrolases superfamily protein)
- BRH1 (brassinosteroid-responsive RING-H2)
- BRI1 (Leucine-rich receptor-like protein kinase family protein)
- BRL2 (BRI1-like 2)
- BRS1 (alpha/beta-Hydrolases superfamily protein)
- BS1 (activation-tagged BRI1(brassinosteroid-insensitive 1)-suppressor 1)
- BSK1 (BR-signaling kinase 1)
- BSK10 (kinase with tetratricopeptide repeat domain-containing protein)
- BSK11 (kinase with tetratricopeptide repeat domain-containing protein)
- BSK2 (BR-signaling kinase 2)
- BSK3 (BR-signaling kinase 3)
- BSK4 (kinase with tetratricopeptide repeat domain-containing protein)
- BSK5 (kinase with tetratricopeptide repeat domain-containing protein)
- BSK6 (kinase with tetratricopeptide repeat domain-containing protein)
- BSK7 (kinase with tetratricopeptide repeat domain-containing protein)
- BSK8 (kinase with tetratricopeptide repeat domain-containing protein)
- BSK9 (kinase with tetratricopeptide repeat domain-containing protein)
- BSL1 (BRI1 suppressor 1 (BSU1)-like 1)
- BSL2 (BRI1 suppressor 1 (BSU1)-like 2)
- BSL3 (BRI1 suppressor 1 (BSU1)-like 3)
- BSU1 (Serine/threonine protein phosphatase family protein)
- BZR1 (Brassinosteroid signaling positive regulator (BZR1) family protein)
- EXO (Phosphate-responsive 1 family protein)
- GCR1 (G-protein-coupled receptor 1)
- GF14 PHI (GF14 protein phi chain)
- GRF10 (general regulatory factor 10)
- GRF2
- GRF6
- GRF8
- GSK1 (GSK3/SHAGGY-like protein kinase 1)
- IWS1 (Transcription elongation factor (TFIIS) family protein)
- IWS2 (Transcription elongation factor (TFIIS) family protein)
- KDR (basic helix-loop-helix (bHLH) DNA-binding superfamily protein)
- OPS (LOW protein: UPF0503-like protein, putative (DUF740))
- P1R1 (transcription factor)
- PRE1 (basic helix-loop-helix (bHLH) DNA-binding family protein)
- PRE5 (basic helix-loop-helix (bHLH) DNA-binding family protein)
- ROC1 (rotamase CYP 1)
- scpl22 (serine carboxypeptidase-like 22)
- scpl23 (serine carboxypeptidase-like 23)
- SERK1 (somatic embryogenesis receptor-like kinase 1)
- SERK2 (somatic embryogenesis receptor-like kinase 2)
- SERK4 (somatic embryogenesis receptor-like kinase 4)
- SERK5 (somatic embryogenesis receptor-like kinase 5)
- SKdZeta (SHAGGY-related protein kinase dZeta)
- SSP (kinase with tetratricopeptide repeat domain-containing protein)
- TTL
- TTL3 (tetratricopetide-repeat thioredoxin-like 3)
- VIK (VH1-interacting kinase)
- YUC8 (Flavin-binding monooxygenase family protein)

GO term: cellular response to brassinosteroid stimulus
Any process that results in a change in state or activity of a cell (in terms of movement, secretion, enzyme production, gene expression, etc.) as a result of a brassinosteroid stimulus.
Identifier: GO:0071367
Parent terms: is a response to brassinosteroid; is a cellular response to hormone stimulus; is a cellular response to lipid; is a cellular response to oxygen-containing compound
Child terms with annotated genes: brassinosteroid mediated signaling pathway (82)
